microRNA set: B cell differentiation (GO:0030183)
Species: Homo sapiens
Database: miEAA, GO Annotations indirect mature

microRNAs (899):
hsa-miR-6833-5p, hsa-miR-342-5p, hsa-miR-3691-3p, hsa-miR-2682-3p, hsa-miR-4303, hsa-miR-302e, hsa-miR-548j-3p, hsa-miR-4710, hsa-miR-205-5p, hsa-miR-877-3p, hsa-miR-5680, hsa-miR-3911, hsa-miR-4458, hsa-miR-574-5p, hsa-miR-155-5p, hsa-miR-28-5p, hsa-miR-224-3p, hsa-miR-16-5p, hsa-miR-6835-3p, hsa-miR-6845-3p, hsa-miR-663a, hsa-miR-765, hsa-miR-3681-3p, hsa-miR-6833-3p, hsa-miR-3130-5p,
hsa-miR-1271-3p, hsa-miR-17-3p, hsa-miR-6505-5p, hsa-let-7a-5p, hsa-miR-548aj-3p, hsa-miR-8081, hsa-miR-4524b-5p, hsa-miR-200b-5p, hsa-miR-3139, hsa-miR-4793-3p, hsa-miR-6513-5p, hsa-miR-139-3p, hsa-miR-617, hsa-miR-221-3p, hsa-miR-149-3p, hsa-miR-6814-5p, hsa-miR-126-3p, hsa-miR-6504-5p, hsa-miR-6817-3p, hsa-miR-5687, hsa-miR-8055, hsa-miR-302d-3p, hsa-miR-5589-3p, hsa-miR-6836-5p, hsa-miR-5787,
hsa-miR-487a-3p, hsa-miR-29a-5p, hsa-miR-186-3p, hsa-miR-3606-5p, hsa-miR-4677-5p, hsa-miR-4491, hsa-miR-877-5p, hsa-miR-891a-3p, hsa-miR-3675-5p, hsa-miR-4772-3p, hsa-miR-484, hsa-miR-6844, hsa-miR-6876-5p, hsa-miR-1249-3p, hsa-miR-338-3p, hsa-miR-100-5p, hsa-miR-4680-3p, hsa-miR-629-5p, hsa-miR-5006-3p, hsa-miR-936, hsa-miR-548ae-3p, hsa-miR-6726-3p, hsa-miR-4667-3p, hsa-miR-6883-5p, hsa-miR-302a-5p,
hsa-miR-6721-5p, hsa-miR-6795-5p, hsa-miR-1185-5p, hsa-miR-26b-5p, hsa-miR-500a-3p, hsa-miR-199b-5p, hsa-miR-4282, hsa-miR-4487, hsa-miR-6133, hsa-miR-374a-3p, hsa-miR-550a-5p, hsa-miR-22-3p, hsa-miR-17-5p, hsa-miR-1266-5p, hsa-miR-6752-5p, hsa-miR-575, hsa-miR-6512-3p, hsa-miR-1273h-5p, hsa-miR-4435, hsa-miR-3622a-3p, hsa-miR-3919, hsa-miR-939-5p, hsa-miR-570-3p, hsa-miR-3149, hsa-miR-6758-5p,
hsa-miR-653-5p, hsa-miR-4451, hsa-miR-146b-5p, hsa-miR-6769b-5p, hsa-miR-4455, hsa-miR-4719, hsa-miR-383-3p, hsa-miR-6717-5p, hsa-miR-3679-5p, hsa-miR-650, hsa-miR-1910-3p, hsa-miR-1224-5p, hsa-miR-6765-3p, hsa-miR-4744, hsa-miR-6810-5p, hsa-miR-2116-5p, hsa-miR-5089-5p, hsa-miR-3179, hsa-miR-5588-5p, hsa-miR-4423-5p, hsa-miR-7109-3p, hsa-miR-548aa, hsa-miR-6756-5p, hsa-miR-6812-5p, hsa-miR-4524a-5p,
hsa-miR-425-3p, hsa-miR-665, hsa-miR-371b-5p, hsa-miR-454-5p, hsa-miR-4479, hsa-miR-27b-5p, hsa-miR-3689c, hsa-miR-4774-5p, hsa-miR-302f, hsa-miR-7856-5p, hsa-miR-6126, hsa-miR-4275, hsa-miR-5585-3p, hsa-miR-1283, hsa-miR-216b-3p, hsa-miR-3714, hsa-miR-644a, hsa-miR-4505, hsa-miR-6729-5p, hsa-miR-373-5p, hsa-miR-1827, hsa-miR-6083, hsa-miR-5010-5p, hsa-miR-193b-3p, hsa-miR-3689a-3p,
hsa-miR-199a-5p, hsa-miR-6846-5p, hsa-miR-9-5p, hsa-miR-3529-3p, hsa-miR-6883-3p, hsa-miR-1276, hsa-miR-6797-5p, hsa-miR-382-5p, hsa-miR-198, hsa-miR-6809-3p, hsa-miR-636, hsa-miR-6732-3p, hsa-miR-4686, hsa-miR-5195-3p, hsa-miR-29b-3p, hsa-miR-4755-5p, hsa-miR-603, hsa-miR-302c-3p, hsa-miR-6715b-3p, hsa-miR-3190-3p, hsa-miR-6792-5p, hsa-miR-4305, hsa-miR-1185-2-3p, hsa-miR-6867-5p, hsa-miR-607,
hsa-miR-520c-3p, hsa-miR-27a-5p, hsa-miR-3158-5p, hsa-miR-5004-5p, hsa-miR-579-3p, hsa-miR-6514-5p, hsa-miR-4797-3p, hsa-miR-6778-3p, hsa-miR-6516-5p, hsa-miR-4430, hsa-miR-6885-3p, hsa-miR-6832-5p, hsa-miR-6766-5p, hsa-miR-1290, hsa-miR-4802-5p, hsa-miR-6132, hsa-miR-4756-3p, hsa-miR-4281, hsa-miR-6840-3p, hsa-miR-6086, hsa-miR-4518, hsa-miR-548az-5p, hsa-miR-320c, hsa-miR-210-3p, hsa-miR-4472,
hsa-miR-876-5p, hsa-miR-6730-5p, hsa-miR-429, hsa-miR-1295b-5p, hsa-miR-767-5p, hsa-miR-1264, hsa-miR-4252, hsa-miR-4729, hsa-miR-4476, hsa-miR-3194-3p, hsa-miR-3941, hsa-miR-335-5p, hsa-miR-6729-3p, hsa-miR-371a-5p, hsa-miR-5691, hsa-miR-7151-5p, hsa-miR-4701-3p, hsa-miR-181b-2-3p, hsa-miR-3133, hsa-miR-548ah-5p, hsa-miR-224-5p, hsa-miR-1200, hsa-miR-193a-5p, hsa-miR-4692, hsa-miR-6819-3p,
hsa-miR-6812-3p, hsa-miR-4796-5p, hsa-miR-539-5p, hsa-miR-6834-5p, hsa-miR-520f-3p, hsa-miR-4676-5p, hsa-miR-3175, hsa-miR-4265, hsa-miR-6764-5p, hsa-miR-148a-3p, hsa-miR-4284, hsa-miR-125a-3p, hsa-miR-30a-5p, hsa-miR-181a-5p, hsa-miR-492, hsa-miR-31-5p, hsa-miR-20a-5p, hsa-miR-4465, hsa-miR-921, hsa-miR-2278, hsa-miR-1249-5p, hsa-miR-3713, hsa-miR-6742-5p, hsa-miR-376a-2-5p, hsa-miR-3154,
hsa-miR-608, hsa-miR-6124, hsa-miR-376a-5p, hsa-miR-5695, hsa-miR-3191-3p, hsa-miR-24-3p, hsa-miR-6830-3p, hsa-miR-708-5p, hsa-miR-4760-3p, hsa-miR-3158-3p, hsa-miR-150-5p, hsa-miR-3664-3p, hsa-miR-5008-3p, hsa-miR-190a-5p, hsa-miR-4698, hsa-miR-374c-5p, hsa-miR-8065, hsa-miR-4635, hsa-miR-3652, hsa-miR-346, hsa-miR-1247-3p, hsa-miR-30b-3p, hsa-miR-143-5p, hsa-miR-103a-3p, hsa-miR-216a-5p,
hsa-miR-25-5p, hsa-miR-1825, hsa-miR-4664-5p, hsa-miR-612, hsa-miR-5684, hsa-miR-662, hsa-miR-6860, hsa-miR-3612, hsa-miR-6823-5p, hsa-miR-362-3p, hsa-miR-6819-5p, hsa-miR-7106-5p, hsa-miR-4786-5p, hsa-miR-3163, hsa-miR-6734-5p, hsa-miR-5092, hsa-miR-655-5p, hsa-miR-183-5p, hsa-miR-4690-3p, hsa-miR-5193, hsa-miR-892b, hsa-miR-4755-3p, hsa-miR-3622b-3p, hsa-miR-5683, hsa-miR-126-5p,
hsa-miR-548p, hsa-miR-3667-3p, hsa-miR-19b-3p, hsa-miR-6842-3p, hsa-miR-489-3p, hsa-miR-1184, hsa-miR-4799-3p, hsa-miR-4789-3p, hsa-miR-1294, hsa-miR-1910-5p, hsa-miR-3935, hsa-miR-6511a-5p, hsa-miR-4728-5p, hsa-miR-4525, hsa-miR-4722-5p, hsa-miR-544a, hsa-miR-4280, hsa-miR-455-3p, hsa-let-7c-5p, hsa-miR-320a-3p, hsa-miR-4739, hsa-miR-4751, hsa-miR-6858-3p, hsa-miR-6074, hsa-miR-7703,
hsa-miR-6501-5p, hsa-miR-505-3p, hsa-miR-139-5p, hsa-miR-1303, hsa-miR-4738-3p, hsa-miR-6746-5p, hsa-miR-4723-5p, hsa-miR-542-3p, hsa-miR-4490, hsa-miR-4712-3p, hsa-miR-6728-5p, hsa-miR-4793-5p, hsa-miR-5004-3p, hsa-miR-411-5p, hsa-miR-130a-3p, hsa-miR-6727-3p, hsa-miR-223-3p, hsa-miR-4756-5p, hsa-miR-7-1-3p, hsa-miR-15a-5p, hsa-miR-3065-3p, hsa-miR-519d-3p, hsa-miR-4666a-5p, hsa-miR-4315, hsa-miR-1248,
hsa-miR-3183, hsa-miR-520b-3p, hsa-miR-4650-3p, hsa-miR-9-3p, hsa-let-7i-5p, hsa-miR-329-3p, hsa-miR-302b-3p, hsa-miR-3135b, hsa-miR-8073, hsa-miR-3689f, hsa-miR-431-5p, hsa-miR-4643, hsa-miR-605-3p, hsa-miR-511-5p, hsa-miR-548t-5p, hsa-miR-4795-3p, hsa-miR-4308, hsa-miR-558, hsa-miR-590-3p, hsa-miR-211-3p, hsa-miR-6791-5p, hsa-miR-190a-3p, hsa-miR-549a-3p, hsa-miR-30b-5p, hsa-miR-6728-3p,
hsa-miR-6787-3p, hsa-miR-3672, hsa-let-7b-5p, hsa-miR-4531, hsa-miR-6873-3p, hsa-miR-3167, hsa-miR-6510-5p, hsa-miR-3126-5p, hsa-miR-493-5p, hsa-miR-7160-5p, hsa-miR-6752-3p, hsa-miR-222-3p, hsa-miR-1976, hsa-miR-218-1-3p, hsa-miR-3198, hsa-miR-6737-5p, hsa-miR-124-3p, hsa-miR-1343-5p, hsa-miR-96-3p, hsa-miR-449a, hsa-miR-6780a-5p, hsa-miR-6761-5p, hsa-miR-3622b-5p, hsa-miR-23c, hsa-miR-6781-3p,
hsa-miR-3688-5p, hsa-miR-6825-5p, hsa-miR-216b-5p, hsa-miR-449b-5p, hsa-miR-7853-5p, hsa-miR-520d-5p, hsa-miR-524-5p, hsa-miR-4775, hsa-miR-3910, hsa-miR-4443, hsa-miR-4536-5p, hsa-miR-6747-5p, hsa-miR-1267, hsa-miR-6838-5p, hsa-miR-4469, hsa-let-7g-5p, hsa-miR-548g-3p, hsa-miR-631, hsa-miR-550a-3-5p, hsa-miR-506-5p, hsa-miR-3130-3p, hsa-miR-6769a-5p, hsa-miR-1224-3p, hsa-miR-4514, hsa-miR-106a-5p,
hsa-miR-615-3p, hsa-miR-6889-5p, hsa-miR-939-3p, hsa-miR-3929, hsa-miR-6742-3p, hsa-miR-3144-5p, hsa-miR-3675-3p, hsa-miR-3609, hsa-miR-296-3p, hsa-miR-1202, hsa-miR-200b-3p, hsa-miR-149-5p, hsa-miR-298, hsa-miR-367-5p, hsa-miR-548m, hsa-miR-6884-5p, hsa-miR-143-3p, hsa-miR-664b-3p, hsa-miR-132-3p, hsa-miR-466, hsa-miR-6804-5p, hsa-miR-548x-3p, hsa-miR-6886-5p, hsa-miR-200a-5p, hsa-miR-4742-3p,
hsa-miR-2277-5p, hsa-miR-5007-3p, hsa-miR-8084, hsa-miR-140-5p, hsa-miR-5591-3p, hsa-miR-8089, hsa-miR-4521, hsa-miR-8485, hsa-miR-924, hsa-miR-517-5p, hsa-miR-6793-3p, hsa-miR-1-3p, hsa-miR-372-3p, hsa-miR-125b-5p, hsa-miR-137-3p, hsa-miR-301b-3p, hsa-miR-6863, hsa-miR-7-5p, hsa-miR-7110-3p, hsa-miR-367-3p, hsa-miR-503-3p, hsa-miR-4452, hsa-miR-34a-5p, hsa-miR-6747-3p, hsa-miR-98-5p,
hsa-miR-23a-3p, hsa-miR-4264, hsa-miR-144-3p, hsa-miR-23b-3p, hsa-miR-4777-5p, hsa-miR-520d-3p, hsa-miR-195-5p, hsa-miR-6848-5p, hsa-miR-191-3p, hsa-miR-6499-3p, hsa-miR-4796-3p, hsa-miR-6805-3p, hsa-miR-203b-3p, hsa-miR-6890-5p, hsa-miR-4722-3p, hsa-miR-1250-3p, hsa-miR-148b-3p, hsa-miR-4720-5p, hsa-miR-4527, hsa-miR-3159, hsa-miR-4802-3p, hsa-miR-6803-5p, hsa-miR-129-5p, hsa-miR-1321, hsa-miR-6875-3p,
hsa-miR-670-5p, hsa-miR-8063, hsa-miR-122-5p, hsa-miR-6859-3p, hsa-miR-1539, hsa-miR-299-3p, hsa-miR-4324, hsa-miR-4296, hsa-miR-769-3p, hsa-miR-555, hsa-miR-101-3p, hsa-miR-340-5p, hsa-miR-6516-3p, hsa-miR-548au-3p, hsa-miR-5580-5p, hsa-miR-4652-5p, hsa-miR-6771-3p, hsa-miR-4503, hsa-miR-658, hsa-miR-3972, hsa-miR-4422, hsa-miR-6868-3p, hsa-miR-4510, hsa-miR-1207-5p, hsa-miR-202-3p,
hsa-miR-8075, hsa-miR-541-3p, hsa-miR-4482-5p, hsa-miR-193a-3p, hsa-miR-3529-5p, hsa-miR-3661, hsa-miR-652-3p, hsa-miR-3145-5p, hsa-miR-6861-5p, hsa-miR-8066, hsa-miR-128-3p, hsa-miR-219b-3p, hsa-miR-3194-5p, hsa-miR-185-3p, hsa-miR-4446-5p, hsa-miR-548o-3p, hsa-miR-5685, hsa-miR-3923, hsa-miR-4713-3p, hsa-miR-145-5p, hsa-miR-627-5p, hsa-miR-342-3p, hsa-miR-1306-5p, hsa-miR-4790-5p, hsa-miR-10b-5p,
hsa-miR-424-5p, hsa-miR-153-5p, hsa-miR-744-3p, hsa-miR-190b-5p, hsa-miR-4311, hsa-miR-4773, hsa-miR-6893-5p, hsa-miR-181c-5p, hsa-miR-4473, hsa-miR-192-5p, hsa-miR-2114-5p, hsa-miR-550b-3p, hsa-miR-6783-3p, hsa-miR-548at-5p, hsa-miR-1323, hsa-miR-8062, hsa-miR-519a-3p, hsa-miR-7855-5p, hsa-miR-4653-3p, hsa-miR-7152-3p, hsa-miR-548n, hsa-miR-328-3p, hsa-miR-4262, hsa-miR-637, hsa-miR-3678-3p,
hsa-miR-7162-3p, hsa-let-7f-2-3p, hsa-let-7f-5p, hsa-miR-4504, hsa-miR-4781-3p, hsa-miR-206, hsa-miR-4524b-3p, hsa-miR-6768-5p, hsa-miR-646, hsa-miR-4328, hsa-miR-3615, hsa-miR-3121-3p, hsa-miR-30e-5p, hsa-miR-204-5p, hsa-miR-33a-5p, hsa-miR-1915-3p, hsa-miR-519d-5p, hsa-miR-520a-3p, hsa-miR-548c-3p, hsa-miR-5590-3p, hsa-miR-30c-5p, hsa-miR-4292, hsa-miR-4524a-3p, hsa-miR-27b-3p, hsa-miR-15b-5p,
hsa-miR-620, hsa-miR-4484, hsa-miR-562, hsa-miR-764, hsa-miR-377-5p, hsa-miR-5702, hsa-miR-3181, hsa-miR-320d, hsa-miR-660-3p, hsa-miR-200c-3p, hsa-miR-552-3p, hsa-miR-4726-3p, hsa-miR-6722-5p, hsa-miR-15a-3p, hsa-miR-7155-5p, hsa-miR-375-3p, hsa-miR-515-5p, hsa-miR-363-3p, hsa-miR-4694-3p, hsa-miR-1285-3p, hsa-miR-4500, hsa-miR-544b, hsa-miR-550b-2-5p, hsa-miR-18a-3p, hsa-miR-4668-3p,
hsa-miR-1343-3p, hsa-miR-105-5p, hsa-miR-655-3p, hsa-miR-548ah-3p, hsa-miR-519c-3p, hsa-miR-548t-3p, hsa-miR-649, hsa-miR-6888-5p, hsa-miR-5698, hsa-miR-3184-3p, hsa-miR-2467-3p, hsa-miR-7-2-3p, hsa-miR-130a-5p, hsa-miR-6779-5p, hsa-miR-181b-3p, hsa-miR-4723-3p, hsa-miR-1273h-3p, hsa-miR-410-3p, hsa-miR-122b-5p, hsa-miR-29a-3p, hsa-miR-6501-3p, hsa-miR-670-3p, hsa-miR-6515-5p, hsa-miR-92a-2-5p, hsa-miR-379-5p,
hsa-miR-1305, hsa-miR-675-5p, hsa-miR-7844-5p, hsa-miR-3924, hsa-miR-454-3p, hsa-miR-5011-5p, hsa-miR-6080, hsa-miR-6736-5p, hsa-miR-4251, hsa-miR-504-5p, hsa-miR-6127, hsa-miR-6129, hsa-miR-6503-5p, hsa-miR-3151-3p, hsa-miR-383-5p, hsa-miR-1277-5p, hsa-miR-223-5p, hsa-miR-3666, hsa-miR-3658, hsa-miR-6807-5p, hsa-miR-4657, hsa-miR-25-3p, hsa-miR-503-5p, hsa-miR-6808-5p, hsa-miR-1297,
hsa-miR-548av-3p, hsa-miR-325, hsa-miR-8070, hsa-miR-4748, hsa-miR-616-5p, hsa-miR-766-5p, hsa-miR-4322, hsa-miR-211-5p, hsa-miR-5006-5p, hsa-miR-8053, hsa-miR-374b-5p, hsa-miR-194-3p, hsa-miR-499b-5p, hsa-miR-1229-3p, hsa-miR-361-5p, hsa-miR-3677-5p, hsa-miR-1262, hsa-miR-522-3p, hsa-miR-512-3p, hsa-miR-4656, hsa-miR-769-5p, hsa-miR-4447, hsa-miR-1185-1-3p, hsa-miR-1912-3p, hsa-miR-450b-3p,
hsa-miR-582-5p, hsa-miR-1914-5p, hsa-miR-6737-3p, hsa-miR-4697-3p, hsa-miR-10a-5p, hsa-miR-5094, hsa-miR-3689e, hsa-miR-186-5p, hsa-miR-7111-5p, hsa-miR-593-5p, hsa-miR-4257, hsa-miR-4323, hsa-miR-125a-5p, hsa-miR-519e-5p, hsa-miR-133a-3p, hsa-miR-221-5p, hsa-miR-3187-5p, hsa-miR-32-5p, hsa-miR-20b-5p, hsa-miR-6769b-3p, hsa-miR-4286, hsa-miR-6849-3p, hsa-miR-29b-1-5p, hsa-miR-6502-3p, hsa-miR-302a-3p,
hsa-miR-194-5p, hsa-miR-376a-3p, hsa-miR-320b, hsa-miR-4295, hsa-miR-587, hsa-miR-3180-5p, hsa-miR-19a-3p, hsa-miR-486-5p, hsa-miR-6739-5p, hsa-miR-216a-3p, hsa-miR-4651, hsa-miR-4309, hsa-miR-573, hsa-miR-4649-5p, hsa-miR-548ap-3p, hsa-miR-6875-5p, hsa-miR-29c-3p, hsa-miR-495-5p, hsa-miR-26a-5p, hsa-miR-1251-5p, hsa-miR-656-3p, hsa-miR-4671-3p, hsa-miR-6882-5p, hsa-miR-7113-3p, hsa-miR-654-5p,
hsa-miR-4266, hsa-miR-152-3p, hsa-miR-93-5p, hsa-miR-3616-5p, hsa-miR-4683, hsa-miR-3614-3p, hsa-miR-6879-3p, hsa-miR-4493, hsa-miR-6771-5p, hsa-miR-4717-3p, hsa-miR-597-5p, hsa-miR-5696, hsa-miR-455-5p, hsa-miR-3674, hsa-miR-940, hsa-miR-1252-5p, hsa-miR-520e-3p, hsa-miR-4433a-3p, hsa-miR-4429, hsa-miR-5694, hsa-miR-381-3p, hsa-miR-513a-3p, hsa-miR-373-3p, hsa-miR-513c-3p, hsa-miR-4464,
hsa-miR-6785-5p, hsa-miR-3160-3p, hsa-miR-181b-5p, hsa-miR-4533, hsa-miR-3689b-3p, hsa-miR-6885-5p, hsa-miR-5693, hsa-miR-490-5p, hsa-miR-656-5p, hsa-miR-6763-5p, hsa-miR-218-5p, hsa-miR-3127-5p, hsa-miR-6749-5p, hsa-miR-3202, hsa-miR-4478, hsa-miR-3064-5p, hsa-miR-4763-3p, hsa-miR-485-5p, hsa-miR-1226-5p, hsa-miR-500b-3p, hsa-miR-1205, hsa-miR-22-5p, hsa-miR-548aq-3p, hsa-miR-564, hsa-miR-8076,
hsa-miR-592, hsa-miR-504-3p, hsa-miR-3606-3p, hsa-miR-379-3p, hsa-miR-6856-5p, hsa-miR-4700-5p, hsa-miR-377-3p, hsa-miR-627-3p, hsa-miR-4768-3p, hsa-miR-4667-5p, hsa-miR-6783-5p, hsa-miR-506-3p, hsa-miR-6877-3p, hsa-miR-4501, hsa-miR-511-3p, hsa-miR-519b-3p, hsa-let-7d-5p, hsa-miR-6749-3p, hsa-miR-6089, hsa-miR-21-5p, hsa-miR-448, hsa-miR-4789-5p, hsa-miR-3620-3p, hsa-miR-548am-3p, hsa-miR-1470,
hsa-miR-6864-3p, hsa-miR-5007-5p, hsa-miR-147a, hsa-miR-6887-5p, hsa-miR-6077, hsa-miR-301a-3p, hsa-miR-6513-3p, hsa-miR-106b-5p, hsa-miR-6720-5p, hsa-miR-4788, hsa-miR-4329, hsa-miR-1238-3p, hsa-miR-134-5p, hsa-miR-4672, hsa-miR-142-5p, hsa-miR-183-3p, hsa-miR-7110-5p, hsa-miR-6130, hsa-miR-200a-3p, hsa-miR-5692a, hsa-miR-6856-3p, hsa-miR-3650, hsa-miR-3934-5p, hsa-miR-215-5p, hsa-miR-181d-5p,
hsa-miR-4317, hsa-miR-6842-5p, hsa-miR-3689b-5p, hsa-let-7e-5p, hsa-miR-7106-3p, hsa-miR-4795-5p, hsa-miR-577, hsa-miR-331-3p, hsa-miR-142-3p, hsa-miR-5697, hsa-miR-130b-3p, hsa-miR-1288-5p, hsa-miR-4753-3p, hsa-miR-3148, hsa-miR-4441, hsa-miR-136-5p, hsa-miR-6734-3p, hsa-miR-4279, hsa-miR-4639-5p, hsa-miR-30d-5p, hsa-miR-1270, hsa-miR-4703-3p, hsa-miR-7157-3p, hsa-miR-497-5p, hsa-miR-4529-5p,
hsa-miR-6731-3p, hsa-miR-6754-5p, hsa-miR-3150a-3p, hsa-miR-372-5p, hsa-miR-5580-3p, hsa-miR-92b-3p, hsa-miR-5189-5p, hsa-miR-374a-5p, hsa-miR-4420, hsa-miR-4270, hsa-miR-6870-5p, hsa-miR-4768-5p, hsa-miR-335-3p, hsa-miR-6852-5p, hsa-miR-4774-3p, hsa-miR-7154-3p, hsa-miR-34c-5p, hsa-miR-92a-3p, hsa-miR-4649-3p, hsa-miR-107, hsa-miR-526b-3p, hsa-miR-3689a-5p, hsa-miR-937-5p, hsa-miR-328-5p
